GO term: Nem1-Spo7 phosphatase complex
Species: Xenopus laevis
Database: Gene Ontology annotations
Description: A protein serine/threonine phosphatase complex that is involved in nuclear envelope organization, and contains proteins known in budding yeast as Nem1p and Spo7p.
Identifier: GO:0071595
Parent terms: is a protein serine/threonine phosphatase complex; is a membrane protein complex; part of nuclear outer membrane-endoplasmic reticulum membrane network
Aspect: cellular component
Evidence codes: IEA electronic annotation; ISS sequence or structural similarity

Genes annotated directly (2):
- cnep1r1.S (CTD nuclear envelope phosphatase 1 regulatory subunit 1 S homeolog): part of, IEA; ISS
- ctdnep1.L (CTD nuclear envelope phosphatase 1 L homeolog): part of, ISS
